# E2F4 K562 HG19

Organism: Homo sapiens
Source: ChEA3, ENCODE ChIP-seq library
Content: genes bound by the factor in one ENCODE ChIP-seq experiment

Putative targets (1849):
AAAS, AAK1, AARS1, AASDH, ABCA7, ABCB10, ABCB6, ABCB9, ABCF3, ABHD11, ABHD12, ABHD17B, ABHD2, ABRAXAS1, ACAD8, ACAD9, ACADSB, ACER3, ACOT7, ACOT9, ACOX1, ACOX3, ACP1, ACSF3, ACTG1,
ACTL6B, ACTN4, ACTR5, ACVR2B, ACY1, ADAT1, ADAT2, ADAT3, ADK, AEN, AFF4, AFTPH, AGPAT2, AGTRAP, AHCYL1, AHCYL2, AHI1, AHI1-DT, AHSA1, AIDA, AIG1, AIMP2, AKAP11, AKAP9, AKIP1,
AKR1A1, AKTIP, ALAD, ALDH4A1, ALDOA, ALG5, ALG6, ALKBH2, ALKBH4, ALKBH5, AMACR, AMDHD2, AMFR, AMZ2P1, ANAPC11, ANKMY2, ANKRD10, ANKRD12, ANKRD17, ANKRD18DP, ANKRD31, ANKRD63, ANKZF1, ANO8, ANTKMT,
AP2A2, AP2M1, AP4B1, APBB3, APEH, APEX1, APIP, ARF1, ARFGAP3, ARFRP1, ARG2, ARHGAP19, ARHGAP19-SLIT1, ARHGAP33, ARIH2, ARL16, ARL2, ARL2-SNX15, ARL3, ARMC10, ARMC7, ARPC1A, ARRB1, ARSK, ART5,
ASAP2, ASB13, ASCC3, ASL, ASNSD1, ASPSCR1, ATAD2, ATAD2B, ATAD5, ATF2, ATF4, ATF7IP, ATG16L1, ATG7, ATIC, ATP13A2, ATP23, ATP5F1E, ATP5MF, ATP5MF-PTCD1, ATP5PD, ATP6V1C1, ATR, ATRIP, ATXN1L,
ATXN7L1, ATXN7L2, AURKB, B3GALT4, B3GALT6, B4GALT1, B4GALT7, BAG4, BARD1, BAX, BAZ1B, BCAS2, BCAT2, BCS1L, BET1L, BIRC6, BLM, BLOC1S6, BLTP2, BMP1, BPHL, BRAT1, BRD7, BROX, BRPF1,
BSN, BTD, BTF3, BTG1, BTG3, BUD31, C1QBP, CABIN1, CALM3, CALU, CAMLG, CAPZA1, CASP2, CASP3, CASP8AP2, CASTOR3P, CAV2, CBFA2T2, CBFA2T3, CBLL1, CBX6, CBX8, CCAR1, CCAR2, CCDC107,
CCDC12, CCDC127, CCDC136, CCDC137, CCDC138, CCDC15, CCDC167, CCDC180, CCDC25, CCDC6, CCDC8, CCDC86, CCDC88A, CCNI, CCNT2, CCT3, CCT4, CCT5, CCT6A, CCT6A2P, CD164, CD99L2, CDAN1, CDC25A, CDC27,
CDC42SE2, CDC6, CDCA2, CDCA5, CDK19, CDK2, CDK5, CDK5RAP2, CDK5RAP3, CDKAL1, CDKN2AIP, CDKN2C, CDKN3, CDS2, CDT1, CEBPG, CENPA, CENPC, CENPL, CENPO, CENPQ, CENPW, CEP135, CEP152, CEP170,
CEP192, CEP350, CEP43, CEP55, CEP57L1, CEP78, CEP83, CEP85, CETN3, CHAF1A, CHCHD1, CHCHD2, CHCHD3, CHKA, CHMP3, CHMP4B, CHPF, CHPF2, CHTF18, CIAO1, CIB2, CILK1, CIPC, CISD3, CIT,
CKLF, CKLF-CMTM1, CLASP1, CLASP2, CLCN3, CLCN7, CLEC16A, CLN6, CLNS1A, CLTB, CMC4, CMTR1, CNNM2, CNNM4, CNOT10, CNOT4, CNP, CNPY4, CNTD1, CNTROB, COA3, COG1, COG8, COIL, COMMD4,
COMT, COP1, COPS6, COQ8A, COX18, COX4I1, COX8A, CPEB3, CPLANE2, CPSF4, CPSF7, CR1L, CRBN, CREB3, CREB3L2, CREG1, CREM, CRKL, CRY1, CRYZL1, CSGALNACT2, CSRNP2, CSTF2T, CSTF3, CTCF,
CTDSPL2, CTNNBL1, CTSD, CTSH, CUL3, CUTA, CUTC, CWC15, CWC25, CYB561, CYP51A1, CYTH3, DARS1, DARS2, DBI, DCAF10, DCAF11, DCAF12, DCAF16, DCK, DCLRE1C, DCP2, DCTN5, DCUN1D2, DCUN1D4,
DDI2, DDIT3, DDX10, DDX12P, DDX19A, DDX21, DDX23, DDX39A, DDX41, DDX46, DDX50, DDX51, DDX54, DDX59, DECR2, DEF6, DENND1B, DENND4A, DEPDC1, DEPDC1B, DESI2, DEUP1, DGAT1, DHCR24, DHDDS,
DHRS11, DHX35, DHX40, DIAPH3, DIMT1, DLG1, DLGAP5, DLL4, DMAC2L, DMXL2, DNA2, DNAAF1, DNAJA3, DNAJB14, DNAJC11, DNAJC16, DNAJC17, DNAJC25, DNAJC25-GNG10, DNAJC27, DNAJC27-AS1, DNLZ, DNM1, DNMBP, DNMT3B,
DOLK, DPH3, DPH6, DPP7, DPY19L3, DPY19L4, DPY30, DR1, DRAP1, DRG1, DROSHA, DSCC1, DSG2, DSTYK, DTL, DTWD1, DTWD2, DUS4L, DUSP14, DUSP5, DVL3, DYM, DYNC1LI1, DYNC1LI2, DYNC2I1,
DYRK3, DZIP3, E2F7, E4F1, EAF2, EBNA1BP2, EBP, ECI1, EDC3, EEF1A1, EEF1AKMT1, EEF1B2, EEF1D, EEF2K, EFCAB11, EFCAB14, EFCAB7, EFHC1, EHD1, EI24, EID1, EID2, EIF2AK3, EIF2B1, EIF2B3,
EIF2B4, EIF2B5, EIF2D, EIF2S2, EIF3D, EIF3J, EIF4B, EIF4H, EIF5, EIF5B, ELAPOR2, ELMOD2, ELMOD3, ELOB, ELOC, ELP4, EMC1, EMC3, EMC8, EMC9, EME1, EME2, EML5, ENDOG, ENTREP3,
ENY2, EPB41L5, EPHB4, EPN1, ERCC1, ERCC5, ERCC6L, ERGIC3, ERI3, ERLIN2, ERMAP, ERRFI1, ERVK13-1, ESCO1, ESPL1, ESR2, ESS2, ESYT2, ETAA1, ETF1, ETFA, ETFDH, EXD3, EXO1, EXOC4,
EXOSC2, EXOSC3, EXOSC9, EZH2, FAF2, FAHD2A, FAM110A, FAM120B, FAM135A, FAM168B, FAM185A, FAM199X, FAM76A, FANCA, FANCD2, FASTK, FASTKD3, FASTKD4, FAU, FBXL20, FBXL8, FBXL9P, FBXO30, FBXO31, FBXO4,
FBXW11, FBXW2, FBXW5, FDFT1, FGF14-IT1, FGFR1OP2, FHOD1, FIBCD1, FIBP, FICD, FIGNL1, FIS1, FKBP15, FKBPL, FLAD1, FLNC, FLYWCH1, FN3KRP, FNIP2, FNTA, FOXK1, FOXM1, FOXN2, FOXRED1, FOXRED2,
FRG1BP, FRMD8, FSCN1, FSD1L, FTO, FZD1, GALNS, GALNT11, GAN, GATD1, GBA1, GCAT, GCDH, GCLM, GDF15, GDI2, GEMIN4, GEN1, GET4, GFPT1, GGA2, GGCT, GGCX, GGH, GHITM,
GINS1, GINS4, GLA, GLE1, GLG1, GLI4, GLOD4, GM2A, GMCL1, GMEB2, GNA12, GNB1, GNL2, GNPAT, GNPDA1, GNPTG, GOLGA7, GOLM2, GOLPH3, GOLT1B, GPAA1, GPALPP1, GPAM, GPAT4, GPATCH8,
GPBP1, GPC5, GPD1L, GPN3, GPR108, GPR180, GPR3, GPR63, GPT2, GPX4, GRHL1, GRPEL1, GSR, GSTCD, GSTZ1, GTF2A1, GTF2H1, GTF2IRD1, GTF3A, GTF3C5, GUK1, GUSB, GXYLT1, H1-4, H2AC15,
H2AC16, H2AC6, H2BC13, H2BC26, H3C2, H4C1, H4C2, H4C5, H4C8, H6PD, HABP4, HACD2, HAUS2, HAUS4, HAUS5, HAUS6, HBS1L, HCFC2, HDLBP, HEATR1, HEATR5B, HELQ, HERC3, HEY2, HGS,
HGSNAT, HIBADH, HIGD2A, HILPDA, HJURP, HLF, HMBS, HMGB3, HMGCR, HMGN1, HNRNPA3, HNRNPH1, HNRNPH2, HNRNPH3, HNRNPM, HNRNPR, HS2ST1, HSCB, HSDL1, HSDL2, HSF1, HSP90AB1, HSPA5, HYAL3, IARS1,
ICE2, ID2, IDE, IDI1, IER3, IER5L, IFRD2, IFT122, IFT140, IFT56, IFT81, IK, IKBIP, IKZF5, IL4I1, IL6ST, ILF3, ILK, IMPDH2, INCENP, ING1, INKA2, INO80, INPP5F, INTS1,
INTS12, INTS13, INTS5, INTS7, IPMK, IPO13, IQCB1, IQCC, IQUB, IRAK1, IRF3, ISCU, ISOC1, ITCH, ITGAV, ITGB1BP1, ITGB3BP, IVNS1ABP, IWS1, JMJD4, JMJD8, JMY, JPT2, JUNB, JUND,
KANK2, KAT2A, KAT8, KAZALD1, KBTBD6, KBTBD8, KCNH1, KCNK5, KCNQ1OT1, KCTD5, KCTD6, KDELR2, KDM1A, KDM1B, KDM3A, KDM4C, KHDRBS1, KIAA0319, KIAA0513, KIAA0825, KIAA1586, KIAA1958, KIF14, KIF15, KIF18A,
KIF1C, KIF24, KIF2C, KLC4, KLF3, KLHDC3, KLHL12, KLHL22, KLHL26, KLHL32, KLHL7, KNL1, KPNA2, KPNB1, KRCC1, KRI1, L2HGDH, LACTB2, LAMP1, LAMTOR1, LAP3, LARP1B, LARS2, LEMD2, LEPROT,
LIG3, LIMK2, LIMS1, LIN52, LIN54, LINC00221, LINC00235, LMAN1, LMAN2, LMBRD2, LMNB2, LRBA, LRCH4, LRP12, LRRC20, LRRC40, LRRC47, LRRC57, LRRC8B, LRWD1, LSM14A, LSM7, LTN1, LTV1, LUC7L3,
LUZP1, LYSMD1, LYSMD3, MAD1L1, MAD2L1BP, MAF1, MAGOH, MAGOHB, MALT1, MANBA, MAP1LC3B, MAP2K7, MAP3K14, MAP3K6, MAP3K7, MAP4K3, MAP4K4, MAPK1IP1L, MAPK3, MAPK8IP3, MAPT, MARCHF3, MARCHF5, MARCHF6, MARCHF7,
MARCHF8, MARCKSL1, MARS1, MBD3, MBD5, MBOAT1, MBTPS1, MCEE, MCM2, MCM3, MCM5, MCM8, MCOLN1, MCRIP1, MCUB, MDH1, MDM2, MEAF6, MECR, MED15, MED18, MED23, MED4, MED9, MELK,
METAP1, METTL13, METTL15, METTL18, METTL2A, METTL2B, METTL4, METTL5, MFAP1, MFGE8, MFHAS1, MFN2, MICALL2, MICU1, MIMS1, MIMS2, MINDY4, MINK1, MIR1908, MIR3175, MIR3178, MIR4453, MIR4519, MIR632, MIR639,
MIR718, MIS18A, MKRN2, MLF1, MLXIPL, MMAA, MMD, MNS1, MNX1, MPHOSPH10, MPHOSPH6, MPST, MPV17L2, MRPL11, MRPL17, MRPL2, MRPL20, MRPL24, MRPL27, MRPL37, MRPL46, MRPL49, MRPL55, MRPS11, MRPS12,
MRPS15, MRPS24, MRPS25, MRPS26, MRPS33, MRPS34, MRPS6, MRTO4, MSH2, MTCP1, MTDH, MTF2, MTFR2, MTHFSD, MTMR12, MTMR14, MTR, MTRF1L, MTRR, MXD3, MXD4, MYBL1, MYC, MYCL, MYD88,
MYO9A, NAA25, NAA35, NAA40, NAA80, NAB2, NABP2, NAGA, NAP1L4, NAPA, NBEAL2, NCAPG, NCAPG2, NCKIPSD, NCOA3, NDC80, NDOR1, NDST2, NDUFA2, NDUFA6, NDUFB10, NDUFS6, NDUFV1, NDUFV3, NEAT1,
NECAP2, NEDD4, NELFA, NELFCD, NEMP1, NET1, NEU1, NF2, NFATC2IP, NFATC3, NFE2L1, NFYB, NHLRC3, NIFK, NISCH, NME1, NME1-NME2, NME6, NMU, NOC3L, NOC4L, NOCT, NOL7, NOM1, NOP58,
NOXA1, NPHP4, NPLOC4, NPTN, NQO1, NR1H2, NR4A2, NRDC, NRGN, NRM, NSDHL, NSL1, NSMCE4A, NSMF, NSUN2, NT5C3A, NT5DC1, NT5M, NTAN1, NTAQ1, NTHL1, NUB1, NUCB2, NUDT1, NUDT19,
NUDT3, NUDT6, NUF2, NUFIP1, NUP107, NUP133, NUP188, NUP214, NUP50, NUP85, NUP88, NUP93, NUP98, NUSAP1, NUTF2, NVL, NXF1, NXT1, OAT, OAZ1, OGFOD2, OGG1, OIP5, OIP5-AS1, OLA1,
ORAI2, ORC1, ORC3, ORMDL1, OSBPL11, OSBPL3, OSGEP, OSTM1, OTUD3, OTUD7B, OTULIN, OXSR1, P3H1, PABIR1, PABPC4, PAFAH2, PAICS, PALB2, PAN2, PANX1, PAPOLA, PAQR3, PARK7, PARL, PARP16,
PARP3, PARS2, PATL1, PAXBP1, PBK, PBRM1, PC, PCGF6, PCK2, PCLAF, PCNA-AS1, PCYOX1L, PCYT1A, PDCL3, PDE4A, PDF, PDHA1, PDIA4, PDLIM7, PDS5B, PDSS1, PDXDC1, PEDS1, PEDS1-UBE2V1, PEMT,
PEX14, PEX19, PEX3, PFKFB2, PGAP2, PGBD4, PGD, PGK1, PGM2L1, PHETA1, PHF20, PHF6, PHKB, PHLPP1, PHOSPHO2, PIDD1, PIGA, PIGG, PIGV, PIGX, PIK3R3, PIM1, PINX1, PIP4K2B, PIP4K2C,
PKD2L2, PKMYT1, PLA2G15, PLA2G6, PLAGL2, PLCG1, PLD3, PLD6, PLEKHO2, PLK1, PLOD1, PLS1, PMAIP1, PMEL, PMVK, PNN, POC1A, POC5, POLA2, POLD1, POLD2, POLDIP2, POLK, POLR1E, POLR1F,
POLR2A, POLR2M, POLRMT, POMT2, POP1, POR, PPA1, PPAT, PPCDC, PPFIA1, PPIB, PPIH, PPIL4, PPM1F, PPM1H, PPM1K, PPOX, PPP1CA, PPP1CB, PPP1R14C, PPP1R15B, PPP1R2, PPP1R35, PPP1R7, PPP1R8,
PPP2R3C, PPP2R5A, PPP3CA, PPP3CC, PPP4R1, PPP4R2, PPP6C, PPP6R3, PPWD1, PRAME, PRC1, PRCC, PRDM10-DT, PRDX4, PRDX6, PRELID3A, PRELID3B, PRIM2, PRKAA1, PRKAB1, PRKAB2, PRKAR2B, PRKCSH, PRKN, PRKRIP1,
PRMT3, PRMT7, PROCA1, PRPF19, PRPS1, PRR14L, PRXL2B, PSAP, PSIP1, PSMA5, PSMC3, PSMC5, PSMD7, PSMG1, PSRC1, PTAR1, PTBP1, PTDSS2, PTGES3, PTPDC1, PTPMT1, PTPN1, PTPN18, PTPN23, PTPRU,
PTRHD1, PUDP, PUF60, PUM1, PURA, PUS1, PWP2, PYCR3, PYGO2, QRICH1, QTMAN, QTRT1, RAB10, RAB11A, RAB11B, RAB11FIP5, RAB27A, RAB28, RAB32, RAB33B, RAB35, RAB36, RAB5B, RAB5C, RAB8A,
RAC1, RACGAP1, RAD18, RAD23A, RAD51AP1, RAD51C, RAD51D, RAD52, RAD54L, RAD9A, RADIL, RAET1K, RALA, RALBP1, RALGDS, RANBP2, RAPGEF6, RAPH1, RARS2, RASL11B, RASSF7, RB1, RBBP4, RBBP5, RBBP6,
RBBP7, RBM14, RBM14-RBM4, RBM15B, RBM27, RBM28, RBM38, RBM4B, RBX1, RC3H2, RCC2, RCE1, RCN2, RDM1, RELL1, RELL2, RELN, REPS1, RETREG3, RETSAT, REV1, REV3L, RFC2, RGS2, RHBDD1,
RHBDD2, RHOA, RHOT2, RIC1, RICTOR, RING1, RIOK1, RLF, RMI2, RNASEH1-DT, RNASEH2A, RNF11, RNF121, RNF126, RNF149, RNF168, RNF170, RNF19A, RNF24, RNF26, RNF34, RNF4, RNF44, RNF7, RNFT1,
RNU11, RNU12, ROCK2, ROR2, RP9, RPA2, RPIA, RPL10A, RPL22, RPL27, RPL36, RPL36A, RPL36A-HNRNPH2, RPL37, RPL9, RPLP0, RPN1, RPPH1, RPRD1B, RPS15, RPS15A, RPS16, RPS19, RPS20, RPS23,
RPS3, RPS3A, RPS6KA4, RPS6KB1, RPS6KB2, RPSA, RPSA2, RRP1, RRP1B, RRP7A, RRP8, RSAD1, RSPH1, RSPH14, RSRC2, RTKN2, RTN4, RWDD1, SAAL1, SAFB2, SAP18, SAP30BP, SAP30L-AS1, SAR1A, SART1,
SASS6, SAXO6, SAYSD1, SCAF1, SCAF11, SCAF4, SCAI, SCAP, SCARB2, SCLT1, SCLY, SCN9A, SCNM1, SCYL3, SDF2, SDHA, SDHAF1, SDHB, SEC13, SEC24D, SEC31A, SEC61A1, SEC63, SEH1L, SELENOI,
SEPTIN7P2, SERHL2, SERINC1, SERTAD2, SESN2, SETD6, SETDB2, SETX, SF1, SF3B1, SF3B3, SFR1, SFSWAP, SFXN4, SGO2, SGTA, SH3BGR, SH3GL1, SH3GLB2, SHC1, SHMT1, SHQ1, SIK2, SIK3, SIPA1,
SIRT2, SKA1, SKA3, SKIC3, SKP2, SLBP, SLC12A4, SLC19A2, SLC20A1, SLC25A10, SLC25A11, SLC25A12, SLC25A16, SLC25A19, SLC25A24, SLC25A25, SLC25A36, SLC25A39, SLC25A4, SLC25A40, SLC25A6, SLC35B4, SLC35E1, SLC38A12, SLC39A1,
SLC39A3, SLC3A2, SLC43A2, SLC5A3, SLC6A6, SLC75A1, SLC7A5P1, SLC7A5P2, SLC7A6, SLC9A8, SLC9B1, SLF1, SLTM, SLX4, SMARCC1, SMARCC2, SMC2, SMC4, SMG1, SMG5, SMG7-AS1, SMIM11, SNAPIN, SNHG12, SNHG15,
SNHG6, SNHG7, SNHG9, SNIP1, SNORD55, SNRK, SNRNP25, SNRNP40, SNRPA, SNRPD2, SNRPE, SNRPF, SNRPG, SNTB2, SNX16, SNX18, SNX19, SNX24, SNX5, SOCS3, SOCS4, SORT1, SOX12, SPART-AS1, SPATS2,
SPC24, SPC25, SPCS2, SPHK2, SPIRE2, SPNS1, SPOPL, SPPL2A, SPPL2B, SPPL3, SPRY4, SPRYD4, SPSB3, SPTLC2, SPTSSA, SPTY2D1, SRBD1, SRD5A1, SRF, SRP68, SRPK1, SRPRA, SRSF1, SRSF11, SS18,
SS18L2, SSBP1, SSH2, SSR3, ST3GAL2, ST3GAL5, ST7L, STAG3L4, STAM, STAT1, STAT2, STAT5B, STIM2, STK38, STK4, STOM, STOML1, STRADB, STRBP, STRIP2, STT3A, STX12, STX18, STX18-AS1, STXBP1,
SUCLG1, SUMO1, SUMO3, SUPT3H, SUPT6H, SURF4, SWI5, SYCE2, SYNCRIP, SYNRG, SYP, TADA2A, TADA3, TAF11, TAF1B, TAF3, TAF4B, TAF8, TALDO1, TAOK3, TATDN2, TATDN3, TBC1D13, TBC1D2, TBC1D20,
TBC1D7, TBCCD1, TBCD, TBK1, TBL2, TBL3, TCEA1, TCERG1, TCTA, TDG, TDP2, TECR, TELO2, TERF1, TERF2, TFAP4, TFDP1, TGFB1, TGS1, THADA, THAP11, THAP7-AS1, THOC1, THOC6, THOP1,
THRAP3, THUMPD2, THYN1, TIA1, TIAL1, TIFA, TIMM10, TIMM17A, TIMM8A, TJAP1, TK1, TLN1, TM7SF3, TM9SF2, TMCC2, TMED1, TMED2, TMED9, TMEM106B, TMEM107, TMEM120A, TMEM120B, TMEM126B, TMEM129, TMEM131,
TMEM131L, TMEM135, TMEM138, TMEM147, TMEM164, TMEM167A, TMEM167B, TMEM170A, TMEM186, TMEM203, TMEM208, TMEM214, TMEM219, TMEM25, TMEM39B, TMEM41B, TMEM44, TMEM50B, TMEM63A, TMEM64, TMEM79, TMEM87A, TMEM97, TMSB10, TMSB4X,
TMUB1, TMX1, TNFAIP8, TNFRSF1B, TNFRSF8, TNKS, TNKS2, TNPO1, TOB2, TOLLIP, TOMM5, TOMM70, TOP3A, TOP3B, TOPBP1, TOR1A, TOR1B, TP53BP1, TP53BP2, TP53INP2, TPCN1, TPGS1, TPR, TPT1, TPTEP1,
TRADD, TRAF2, TRAIP, TRAK2, TRAM2, TRAP1, TRAPPC10, TRAPPC2L, TRIB2, TRIM11, TRIM13, TRIM33, TRIM56, TRIP13, TRMT6, TRMT61B, TRNAU1AP, TSC2, TSC22D4, TSEN15, TSEN2, TSKU, TSN, TSNAX, TSNAX-DISC1,
TSPAN14, TSPAN17, TTBK2, TTC13, TTC21B, TTC28-AS1, TTC3, TTC33, TTI1, TTK, TTLL7, TUBA1C, TUBD1, TULP3, TUT1, TWSG1, TXNDC16, TXNDC5, UAP1, UBA52, UBAC1, UBALD1, UBALD2, UBAP2, UBB,
UBE2B, UBE2D2, UBE2D4, UBE2T, UBE2V2, UBE2W, UBE3A, UBE3C, UBE3D, UBE4B, UBFD1, UBN2, UBP1, UBQLN1, UBR4, UBR5, UCHL5, UCKL1, UFSP1, UGGT1, UHRF2, UIMC1, ULK3, ULK4, UNC5B,
UNC79, UNK, UPF1, UPF3B, UQCRC1, UQCRQ, URGCP, USP10, USP14, USP2, USP21, USP31, USP36, USP45, USP48, USP6NL, UTP11, UTP3, UXS1, VAC14, VAMP1, VCPKMT, VEZT, VIRMA, VMA21,
VPS13C, VPS18, VPS26A, VPS26C, VPS28, VPS29, VPS35, VPS37C, VPS4A, VPS50, VRK3, VTA1, WAPL, WASF2, WASHC4, WASL, WBP4, WDHD1, WDR19, WDR31, WDR33, WDR44, WDR48, WDR53, WDR76,
WDR82, WDR89, WDSUB1, WDTC1, WIPI2, WRNIP1, XAB2, XBP1, XK, XPNPEP1, XPO7, XRCC1, XRCC3, XRCC4, XRN1, XRRA1, XTBD1, XXYLT1, YES1, YTHDC2, YTHDF1, YTHDF3, YWHAB, YWHAE, YWHAH,
YWHAQ, ZBED11, ZBTB11, ZBTB21, ZBTB25, ZBTB44, ZBTB48, ZC3H10, ZC3H12A, ZC3H3, ZCCHC3, ZCCHC4, ZCCHC7, ZCCHC8, ZCCHC9, ZDHHC17, ZDHHC4, ZFAND6, ZFAT, ZFPL1, ZMIZ1, ZMPSTE24, ZNF107, ZNF142, ZNF180,
ZNF207, ZNF25, ZNF251, ZNF263, ZNF273, ZNF280D, ZNF281, ZNF3, ZNF32, ZNF324, ZNF324B, ZNF331, ZNF346, ZNF367, ZNF397, ZNF443, ZNF445, ZNF451, ZNF48, ZNF496, ZNF500, ZNF501, ZNF512, ZNF513, ZNF554,
ZNF576, ZNF593, ZNF611, ZNF621, ZNF628, ZNF689, ZNF696, ZNF706, ZNF726, ZNF740, ZNF746, ZNF764, ZNF784, ZNF785, ZNF789, ZNF79, ZNF8, ZNF823, ZNF83, ZNF846, ZNRF1, ZSCAN12, ZSCAN25, ZWILCH
